Tankyrase-1 (TNKS-1)
Therapeutic Target Database, clinical trial target

Gene: TNKS
Synonyms: Tankyrase I; TRF1-interacting ankyrin-related ADP-ribose polymerase; TNKS1; TINF1; TIN1; TANK1; Protein poly-ADP-ribosyltransferase tankyrase-1; Poly [ADP-ribose] polymerase tankyrase-1; Poly [ADP-ribose] polymerase 5A; PARPL; PARP5A; ARTD5; ADP-ribosyltransferase diphtheria toxin-like 5
Class: Glycosyltransferases
EC number: EC 2.4.2.30
Function: Acts as an activator of the Wnt signaling pathway by mediating poly-ADP-ribosylation (PARsylation) of AXIN1 and AXIN2, 2 key components of the beta-catenin destruction complex: poly-ADP-ribosylated target proteins are recognized by RNF146, which mediates their ubiquitination and subsequent degradation. Also mediates PARsylation of BLZF1 and CASC3, followed by recruitment of RNF146 and subsequent ubiquitination. Mediates PARsylation of TERF1, thereby contributing to the regulation of telomere length. Involved in centrosome maturation during prometaphase by mediating PARsylation of HEPACAM2/MIKI. May also regulate vesicle trafficking and modulate the subcellular distribution of SLC2A4/GLUT4-vesicles. May be involved in spindle pole assembly through PARsylation of NUMA1. Stimulates 26S proteasome activity. Poly-ADP-ribosyltransferase involved in various processes such as Wnt signaling pathway, telomere length and vesicle trafficking.

Drugs by highest clinical status
Phase 2: PMID27841036-Compound-37 (inhibitor); Stenoparib
